beta-N-acetylhexosaminidase activity
Xenopus laevis, Gene Ontology annotations

Catalysis of the hydrolysis of terminal non-reducing N-acetyl-D-hexosamine residues in N-acetyl-beta-D-hexosaminides.

Identifier: GO:0004563
Parent terms: is a hexosaminidase activity
Aspect: molecular function
Evidence codes: IEA electronic annotation

Genes annotated directly (2):
- hexb.L (hexosaminidase B (beta polypeptide) L homeolog): enables, IEA
- hexd.L (hexosaminidase D L homeolog): enables, IEA
